Organism: Sus scrofa
Source: Gene Ontology annotations
Aspect: biological process
Evidence codes: IEA electronic annotation; IMP mutant phenotype; ISS sequence or structural similarity

Genes annotated directly (3):
- CTSH (cathepsin H): involved in, ISS; IEA
- MOS (MOS proto-oncogene, serine/threonine kinase): involved in, IMP PMID:12533425
- SOX9 (SRY-box transcription factor 9): involved in, IEA; ISS

Genes annotated directly: involved in, IEA (9):
- FGF10 (fibroblast growth factor 10)
- WNK4 (WNK lysine deficient protein kinase 4)
- EGF (epidermal growth factor)
- HTR2B (5-hydroxytryptamine receptor 2B)
- FGF23 (fibroblast growth factor 23)
- EDN1 (endothelin 1)
- ITGAV (integrin subunit alpha V)
- MAP2K2 (mitogen-activated protein kinase kinase 2)
- MYC (MYC proto-oncogene, bHLH transcription factor)

GO term: ERK1 and ERK2 cascade
A MAPK cascade containing at least the ERK1 or ERK2 MAP kinases. It starts with the activation of a MAP3K, and the consecutive activation of a MPK2K and of ERK1 or ERK2. The cascade can also contain an additional tier: the upstream MAP4K. The kinases in each tier phosphorylate and activate the kinase in the downstream tier. The ERK1/ERK2 cascade is activated by mitogens, growth factors, G protein-coupled receptors, and results in cellular responses such as cell proliferation, cell differentiation and development.
Identifier: GO:0070371
Synonyms: ERK1 and ERK2 signaling pathway; ERK1 and ERK2 signalling pathway; ERK1/2 cascade; extracellular signal-regulated kinase 1/2 (ERK1/2) cascade; extracellular signal-regulated kinase 1/2 cascade
Parent terms: is a MAPK cascade
